# p38MAPK cascade (GO:0038066)

Organism: Mus musculus
Source: miEAA, GO Annotations indirect mature

microRNAs (49):
mmu-miR-106b-5p mmu-miR-1195 mmu-miR-1199-5p mmu-miR-124-3p mmu-miR-1264-3p mmu-miR-136-5p mmu-miR-139-5p mmu-miR-141-3p mmu-miR-150-5p mmu-miR-15a-5p mmu-miR-15b-5p mmu-miR-17-5p mmu-miR-181a-5p mmu-miR-1896 mmu-miR-19b-3p mmu-miR-1b-5p mmu-miR-200b-3p mmu-miR-200c-3p mmu-miR-20a-5p mmu-miR-21a-5p mmu-miR-24-3p mmu-miR-26a-5p mmu-miR-297b-3p mmu-miR-29a-3p mmu-miR-301b-3p
mmu-miR-3082-5p mmu-miR-3089-5p mmu-miR-30e-5p mmu-miR-323-3p mmu-miR-324-3p mmu-miR-338-3p mmu-miR-377-3p mmu-miR-425-5p mmu-miR-451a mmu-miR-466a-3p mmu-miR-466d-3p mmu-miR-466e-3p mmu-miR-466f-3p mmu-miR-466l-3p mmu-miR-466m-3p mmu-miR-466n-3p mmu-miR-466o-3p mmu-miR-467g mmu-miR-5107-5p mmu-miR-5135 mmu-miR-541-5p mmu-miR-669f-3p mmu-miR-669m-3p mmu-miR-758-3p
